# calcium-mediated signaling using intracellular calcium source (GO:0035584)

Organism: Homo sapiens
Source: miEAA, GO Annotations indirect mature

microRNAs (365):
hsa-miR-1321, hsa-miR-1827, hsa-miR-195-5p, hsa-miR-5189-5p, hsa-miR-519d-3p, hsa-miR-4266, hsa-miR-3916, hsa-miR-200c-3p, hsa-miR-892c-5p, hsa-miR-936, hsa-miR-4433a-3p, hsa-miR-6766-5p, hsa-miR-6797-5p, hsa-miR-766-5p, hsa-miR-650, hsa-miR-6884-5p, hsa-miR-34a-5p, hsa-miR-6510-5p, hsa-miR-122b-5p, hsa-miR-7847-3p, hsa-miR-548ap-5p, hsa-miR-92a-3p, hsa-miR-106b-5p, hsa-miR-4677-5p, hsa-miR-409-3p,
hsa-miR-17-3p, hsa-miR-519d-5p, hsa-miR-211-3p, hsa-miR-1236-3p, hsa-miR-4786-3p, hsa-miR-3175, hsa-miR-665, hsa-miR-4257, hsa-miR-1277-5p, hsa-miR-1303, hsa-miR-548a-5p, hsa-miR-382-5p, hsa-miR-4252, hsa-miR-548aa, hsa-miR-126-3p, hsa-miR-142-3p, hsa-miR-3667-5p, hsa-miR-4748, hsa-miR-5001-5p, hsa-miR-5092, hsa-miR-155-5p, hsa-miR-148b-3p, hsa-miR-1238-3p, hsa-miR-346, hsa-miR-6788-5p,
hsa-miR-190a-3p, hsa-miR-892b, hsa-miR-548aq-5p, hsa-miR-7110-3p, hsa-miR-5694, hsa-miR-6807-5p, hsa-miR-3680-5p, hsa-miR-2467-3p, hsa-miR-1914-3p, hsa-miR-6815-3p, hsa-miR-6836-5p, hsa-miR-4692, hsa-miR-491-5p, hsa-miR-205-5p, hsa-miR-130a-5p, hsa-miR-548c-5p, hsa-miR-34c-5p, hsa-miR-6778-5p, hsa-miR-92b-3p, hsa-miR-511-3p, hsa-miR-495-3p, hsa-miR-20b-5p, hsa-miR-4757-5p, hsa-miR-125b-1-3p, hsa-miR-376a-2-5p,
hsa-miR-3929, hsa-miR-5680, hsa-miR-455-3p, hsa-miR-219b-3p, hsa-miR-548ab, hsa-miR-31-5p, hsa-miR-6859-5p, hsa-miR-548aj-3p, hsa-miR-15b-5p, hsa-miR-1299, hsa-miR-22-5p, hsa-miR-548n, hsa-miR-548t-3p, hsa-miR-2278, hsa-let-7c-5p, hsa-miR-548ae-3p, hsa-miR-6511a-5p, hsa-miR-1260a, hsa-miR-506-5p, hsa-miR-4295, hsa-miR-548at-3p, hsa-miR-1273h-3p, hsa-miR-299-3p, hsa-miR-222-5p, hsa-miR-6856-3p,
hsa-miR-4477a, hsa-miR-484, hsa-miR-4498, hsa-miR-5194, hsa-miR-8073, hsa-miR-5007-5p, hsa-miR-4739, hsa-miR-4478, hsa-miR-4799-5p, hsa-miR-559, hsa-miR-1207-5p, hsa-miR-582-3p, hsa-miR-16-5p, hsa-miR-7-2-3p, hsa-miR-6074, hsa-miR-548aq-3p, hsa-miR-423-3p, hsa-miR-7106-3p, hsa-miR-192-5p, hsa-miR-548j-5p, hsa-miR-548o-5p, hsa-miR-5011-5p, hsa-miR-4529-5p, hsa-miR-92a-2-5p, hsa-miR-6499-3p,
hsa-miR-6845-3p, hsa-miR-96-3p, hsa-miR-6768-5p, hsa-miR-4715-5p, hsa-miR-30c-2-3p, hsa-miR-103a-3p, hsa-miR-27b-5p, hsa-miR-26b-5p, hsa-miR-140-3p, hsa-miR-4722-5p, hsa-miR-4270, hsa-miR-186-5p, hsa-miR-4524a-3p, hsa-miR-296-5p, hsa-miR-3156-3p, hsa-miR-29a-3p, hsa-miR-5196-5p, hsa-miR-597-5p, hsa-miR-6128, hsa-miR-15a-3p, hsa-miR-1205, hsa-miR-1-3p, hsa-miR-302a-5p, hsa-miR-891a-3p, hsa-miR-376a-5p,
hsa-miR-200b-3p, hsa-miR-2116-5p, hsa-miR-23c, hsa-miR-27a-5p, hsa-miR-21-5p, hsa-miR-3127-5p, hsa-miR-6868-5p, hsa-miR-301b-3p, hsa-miR-519b-3p, hsa-miR-548au-5p, hsa-miR-1343-5p, hsa-miR-6786-5p, hsa-miR-6738-5p, hsa-miR-4719, hsa-miR-4747-5p, hsa-miR-200a-3p, hsa-miR-513b-5p, hsa-miR-3145-5p, hsa-miR-32-5p, hsa-miR-27b-3p, hsa-miR-6782-5p, hsa-miR-93-3p, hsa-miR-548i, hsa-miR-197-5p, hsa-miR-4656,
hsa-miR-4741, hsa-miR-130a-3p, hsa-miR-6755-3p, hsa-miR-5192, hsa-miR-6860, hsa-miR-302f, hsa-miR-4716-3p, hsa-miR-3139, hsa-miR-548ad-5p, hsa-miR-30c-1-3p, hsa-miR-23b-3p, hsa-miR-4683, hsa-miR-15a-5p, hsa-miR-548aj-5p, hsa-miR-4322, hsa-miR-548as-5p, hsa-miR-3678-3p, hsa-miR-6883-5p, hsa-miR-301a-3p, hsa-miR-3616-5p, hsa-miR-4309, hsa-miR-6769b-3p, hsa-miR-612, hsa-miR-4789-5p, hsa-miR-3187-5p,
hsa-miR-548c-3p, hsa-miR-3688-5p, hsa-miR-124-3p, hsa-miR-485-5p, hsa-miR-548x-5p, hsa-miR-6755-5p, hsa-miR-8085, hsa-miR-7160-5p, hsa-miR-548ay-5p, hsa-miR-1249-5p, hsa-miR-548w, hsa-miR-513a-5p, hsa-miR-548bb-5p, hsa-miR-377-5p, hsa-miR-221-5p, hsa-miR-548as-3p, hsa-miR-6785-5p, hsa-miR-6756-5p, hsa-miR-3132, hsa-miR-4492, hsa-miR-548b-5p, hsa-miR-4798-3p, hsa-miR-4496, hsa-miR-199a-3p, hsa-miR-6744-3p,
hsa-miR-940, hsa-miR-3183, hsa-miR-3198, hsa-miR-519a-3p, hsa-miR-3612, hsa-miR-27a-3p, hsa-miR-671-5p, hsa-miR-6829-5p, hsa-miR-548au-3p, hsa-miR-9500, hsa-miR-6811-5p, hsa-miR-190b-5p, hsa-miR-6870-5p, hsa-miR-519c-3p, hsa-miR-4650-3p, hsa-miR-6511b-5p, hsa-miR-520h, hsa-miR-548y, hsa-miR-510-3p, hsa-miR-6794-5p, hsa-miR-4524b-3p, hsa-miR-6878-5p, hsa-miR-3150a-3p, hsa-miR-548am-3p, hsa-miR-548ar-5p,
hsa-miR-4464, hsa-miR-548g-5p, hsa-miR-6754-5p, hsa-miR-548d-5p, hsa-miR-1285-3p, hsa-miR-190a-5p, hsa-miR-4675, hsa-miR-4723-5p, hsa-miR-181b-5p, hsa-miR-4441, hsa-miR-490-3p, hsa-miR-548ak, hsa-miR-6501-3p, hsa-miR-6825-5p, hsa-miR-4650-5p, hsa-miR-149-5p, hsa-miR-196b-5p, hsa-miR-193b-3p, hsa-miR-520g-3p, hsa-miR-4262, hsa-miR-548am-5p, hsa-miR-3125, hsa-miR-3666, hsa-miR-6844, hsa-miR-6132,
hsa-miR-1587, hsa-miR-6515-5p, hsa-miR-1260b, hsa-miR-181a-5p, hsa-miR-6888-5p, hsa-miR-526b-3p, hsa-miR-188-3p, hsa-miR-454-3p, hsa-miR-548ap-3p, hsa-miR-6516-5p, hsa-miR-570-3p, hsa-miR-505-3p, hsa-miR-4296, hsa-miR-548h-5p, hsa-miR-939-5p, hsa-miR-6893-5p, hsa-miR-627-3p, hsa-miR-3620-5p, hsa-miR-4514, hsa-miR-3691-3p, hsa-miR-3154, hsa-miR-20a-5p, hsa-miR-136-5p, hsa-miR-4280, hsa-miR-4672,
hsa-miR-181c-5p, hsa-miR-203a-3p, hsa-miR-7-1-3p, hsa-miR-762, hsa-miR-5698, hsa-miR-6731-5p, hsa-miR-1247-3p, hsa-miR-4649-3p, hsa-miR-4723-3p, hsa-miR-548ay-3p, hsa-miR-4768-3p, hsa-miR-449b-5p, hsa-miR-375-3p, hsa-miR-19b-1-5p, hsa-miR-328-3p, hsa-miR-4763-3p, hsa-miR-3149, hsa-miR-149-3p, hsa-miR-670-3p, hsa-miR-1910-3p, hsa-miR-3179, hsa-miR-93-5p, hsa-miR-23a-3p, hsa-miR-548ae-5p, hsa-miR-708-5p,
hsa-miR-6086, hsa-miR-449a, hsa-miR-331-3p, hsa-miR-215-5p, hsa-miR-335-5p, hsa-miR-6763-5p, hsa-miR-6858-3p, hsa-miR-28-5p, hsa-miR-22-3p, hsa-miR-106a-5p, hsa-miR-592, hsa-miR-4795-5p, hsa-miR-181d-5p, hsa-miR-548ah-3p, hsa-miR-4728-5p, hsa-miR-25-3p, hsa-miR-17-5p, hsa-miR-3918, hsa-miR-548x-3p, hsa-miR-548f-5p, hsa-miR-148a-3p, hsa-miR-4265, hsa-miR-744-5p, hsa-miR-5688, hsa-miR-573,
hsa-miR-548j-3p, hsa-miR-6721-5p, hsa-miR-365a-3p, hsa-miR-875-3p, hsa-miR-615-3p, hsa-miR-7111-5p, hsa-miR-6516-3p, hsa-miR-3158-3p, hsa-miR-4756-5p, hsa-miR-6808-5p, hsa-miR-4653-3p, hsa-miR-3202, hsa-miR-24-3p, hsa-miR-130b-3p, hsa-miR-1233-5p
